myelin assembly (GO:0032288)
Rattus norvegicus, miEAA, GO Annotations indirect mature

microRNAs (3):
- rno-miR-206-3p
- rno-miR-29a-3p
- rno-miR-9a-5p
